GO term: vacuolar membrane
Species: Rattus norvegicus
Database: Gene Ontology annotations
Description: The lipid bilayer surrounding the vacuole and separating its contents from the cytoplasm of the cell.
Identifier: GO:0005774
Parent terms: is a bounding membrane of organelle; part of vacuole
Child terms with annotated genes: autophagosome membrane (54); vacuolar proton-transporting V-type ATPase complex (29); PAS complex (3); Ragulator complex (7); lytic vacuole membrane (326); vacuolar HOPS complex (2)
Aspect: cellular component
Further genes annotated only to more specific terms: 369
Evidence codes: EXP inferred from experiment; IBA biological aspect of ancestor; IDA direct assay; IEA electronic annotation; ISO sequence orthology

Genes annotated directly (10):
- Mtmr2 (myotubularin related protein 2): located in, IEA; ISO
- Sbf2 (SET binding factor 2): located in, ISO
- Slc12a9 (solute carrier family 12, member 9): located in, IEA
- Slc22a17 (solute carrier family 22, member 17): located in, IEA
- Slc3a1 (solute carrier family 3 member 1): located in, IDA PMID:9987991
- Thbd (thrombomodulin): located in, IDA PMID:9272431
- Tmem138 (transmembrane protein 138): located in, IEA
- Vmp1 (vacuole membrane protein 1): located in, EXP PMID:17940279; IEA
- Vps4a (vacuolar protein sorting 4 homolog A): located in, ISO
- Ywhab (tyrosine 3-monooxygenase/tryptophan 5-monooxygenase activation protein, beta): located in, ISO

Genes annotated directly: is active in, IBA (8):
- Abcb6 (ATP binding cassette subfamily B member 6)
- Nprl2 (NPR2-like, GATOR1 complex subunit)
- Slc36a1 (solute carrier family 36 member 1)
- Slc36a2 (solute carrier family 36 member 2)
- Slc36a3 (solute carrier family 36, member 3)
- Vamp9 (vesicle-associated membrane protein 9)
- Wdr24 (WD repeat domain 24)
- Wdr59 (WD repeat domain 59)
